# ZNF716 (zinc finger protein 716)

Organism: Homo sapiens
Source: ChEA3 tissue library, upper GI
Content: genes co-expressed with the factor in samples of this tissue

Co-expressed genes (300):
LRRC9, MAGI2, RP5-961K14.2, ZNF774, PDE3B, ZSCAN30, CFAP74, MEFV, RPS26P3, RP11-486M3.3, RP11-231N9.1, REXO1L1P, YIPF7, CYP4V2, RPL21P108, C1D, TEX35, AC016712.2, TUBD1, AFG2A, CCNF, HMGB1P20, RPS26P47, CYP2C9, CLN3,
TRPV3, RP11-83M16.3, ZNF648, RP3-384D21.2, TRAPPC3L, AC104451.2, TRIM73, RP11-211A18.2, RPL21P135, DLGAP1, SALL4, HELB, IL12RB1, SLC16A10, RGR, SMG9, GAL3ST3, IGHVII-30-43, PHF21B, PCDHGA6, NANOG, ARHGAP42P4, WDR31, CPT1C, RP11-301M17.1,
CYP20A1, TLCD3B, CKS1BP7, TAF8, APELA, RP11-531F16.3, RNF135, PCDHA4, NAGS, ZNF333, PIP5K1B, CCDC66, OR11A1, ATP6V0E2, NAA16, ZBTB25, SV2B, ZNF568, TLK1, RPL12P2, SVIP, HNRNPA3P9, HYKK, OTUB1, MAB21L3,
THOC1, GPR137C, RP11-390K5.1, TEDDM1, PIGX, IL12B, B3GAT1, ASB4, TPTE2P2, CXADR, FHDC1, LILRB4, SYAP1, SLC1A6, MST1L, MTCO2P19, SLC35E3, SLC12A9, CFAP251, TLCD2, IRGM, ZNF90, INTU, USP2, PGM5P2,
RNFT2, CCDC158, FAM228B, AC005014.5, HDAC9, RP11-157F20.1, SCX, DRAXIN, ZKSCAN3, AL023806.1, ZNF766, LY9, LRP12, STRC, H3-5, AC073333.1, FBXO48, RP11-715J22.1, BTLA, HMGB1P31, RP11-286N22.8, CYP46A1, HERC2P5, HERC2P8, TUT1,
EML6, SH2D3A, ZNF471, C2orf80, GYG2P1, RAD51D, DBT, FCRL5, ARHGAP28, ETFB, CDC14A, CDH6, MYH7B, C2CD3, TLCD4, ATP6V1G1P7, CCL5, RP11-339B9.1, CTRL, LRRC49, GRM6, MOK, RP11-307A17.2, RP11-805L22.2, C5AR2,
INTS8, SHISA9, CICP27, NOXO1, ADAMTSL3, RP11-26H16.1, TPMT, OLA1P3, LYRM4, DNAJB1P1, BCAS4, N4BP2L2, DNAJB7, KSR2, RP11-162A23.5, ENOSF1, CTC-499B15.1, PACSIN1, GRAMD4P3, RP1-217P22.2, ZNF321P, XKR9, PTPN4, CLN5, CDK4P1,
ZNF493, SSMEM1, IARS2P1, LILRA5, FSIP2, GSTO2, REL, TTC16, RP11-453O22.1, ASCC1, RP3-449O17.1, MAN1C1, RILPL1, MIPOL1, AC074141.3, RP11-111M22.2, MOGAT3, ST20-MTHFS, FRRS1L, AP4S1, PARP15, MASTL, KCTD16, CFAP69, RPS15AP5,
HMGB1P24, ODF2L, NUDT9, YDJC, RP11-15G8.1, ZNF621, LINC02898, CTC-543D15.1, TMEM212, FBXO15, ZNF556, CDRT4, SYCP3, MMACHC, HOOK2, ZNF713, RP11-396C23.3, NXNL2, SUGT1P2, SHISAL2A, MARVELD2, FN3K, HSD17B7, ALG11, ZNF678,
ZNF433, SCLY, LRRC69, ADGRE2, RP11-21G15.1, YTHDC1, THAP2, CTCFL, RCC2P3, WDPCP, TTC7B, GNRHR2, MSANTD2P1, HAUS8, ASTN2, RPSAP6, SPINK9, AP002962.1, ESCO2, NUDT6, ZNF431, NCR1, NWD1, EFCAB5, SLC4A1AP,
PCDH11X, LRRC74B, MCF2L2, USP33, ABHD18, GOLGA6L4, ACOT8, TRAPPC2B, ARMC10, RHBG, SSTR2, PGBD4, DPY19L3, RP11-446P9.1, DDX50P1, ACBD7, NLRC3, KRTAP4-11, FMC1, RP11-252I14.1, RP11-345K20.2, MGAT4C, ZBTB8B, PLEKHD1, TMEM45A,
AC008072.1, ZNF611, TMEM236, MAP3K15, GBA1LP, PCNX4, CCDC144A, RPS6KA5, STAG3L3, DDHD1, C2orf68, RP11-137P24.5, RP3-375P9.2, MYO15A, GABPB2, CNTNAP3B, RP11-580J4.1, RP11-5P22.1, FAM124A, FAM221A, GLB1L3, NAGPA, OR13C5, RSPRY1, ARHGEF9
